# endocardium development (GO:0003157)

Organism: Homo sapiens
Source: miEAA, GO Annotations indirect mature

microRNAs (44):
hsa-miR-101-3p hsa-miR-10b-5p hsa-miR-1277-3p hsa-miR-129-5p hsa-miR-139-5p hsa-miR-144-3p hsa-miR-146a-5p hsa-miR-181a-5p hsa-miR-200b-3p hsa-miR-200c-3p hsa-miR-204-5p hsa-miR-211-5p hsa-miR-23b-3p hsa-miR-24-3p hsa-miR-27b-3p hsa-miR-296-5p hsa-miR-30a-3p hsa-miR-30a-5p hsa-miR-30b-5p hsa-miR-30c-5p hsa-miR-30d-5p hsa-miR-30e-5p hsa-miR-326 hsa-miR-335-3p hsa-miR-34a-5p
hsa-miR-34b-3p hsa-miR-34c-5p hsa-miR-363-3p hsa-miR-410-3p hsa-miR-449a hsa-miR-4755-5p hsa-miR-4793-5p hsa-miR-5006-3p hsa-miR-5088-3p hsa-miR-515-5p hsa-miR-5196-3p hsa-miR-519d-5p hsa-miR-519e-5p hsa-miR-5695 hsa-miR-623 hsa-miR-627-3p hsa-miR-6761-3p hsa-miR-9-5p hsa-miR-935
